PC(P-18:0/18:3(6Z,9Z,12Z))
Homo sapiens, Harmonizome dataset HMDB Metabolites of Enzymes

Link: http://www.hmdb.ca/metabolites/HMDB11245
Set type: metabolite
Association: protein-metabolite associations by manual literature curation
Measurement: association by literature curation

Genes (72):
PLA2G4D, LPCAT3, PCYT1B, SCGB1A1, PLSCR3, ARFGAP1, PLA2G5, PLCD3, PLA2G10, PLA2G4B, ATP11B, ATP10D, LCAT, PITPNB, LPCAT1, MOGAT2, PLA2G2E, PCTP, PLA2G2A, APOA5, PLD4, ATP11A, ATP8B3, PLSCR2, PLA2G4A,
PNPLA6, PEBP4, LRAT, PITPNM2, ATP10A, ABCB4, CHKA, ATP11C, PLTP, PLD3, PLSCR5, PITPNM1, PLA2G3, PLA2G4E, PITPNA, PLA2G6, PEMT, PITPNM3, CHPT1, PLA2G4C, PLD2, PLD6, ATP8B1, SGMS2, PLA2G12A,
PLB1, CEPT1, LPCAT2, ATP8A1, PLA2G4F, ATP8B2, SGMS1, ATP10B, PCYT1A, PLA2G1B, PTDSS1, PLSCR1, ATP8A2, PLA2G2F, PLSCR4, ATP9A, PLA2G2D, ATP8B4, PLA2G2C, BDH1, PEBP1, PLD1
